Organism: Mus musculus
Source: miEAA, GO Annotations indirect mature

microRNAs (10):
- mmu-miR-15a-5p
- mmu-miR-188-5p
- mmu-miR-1905
- mmu-miR-24-3p
- mmu-miR-34b-5p
- mmu-miR-370-3p
- mmu-miR-541-5p
- mmu-miR-666-3p
- mmu-miR-9-5p
- mmu-miR-99b-5p

microRNA set: regulation of fatty acid beta-oxidation (GO:0031998)
